Curated Gene Ontology annotations of one organism
Evidence codes: ISS sequence or structural similarity

positive stranded viral RNA replication (biological process, GO:0039690)
- Q66575 (Genome polyprotein): involved in, ISS

symbiont-mediated activation of host autophagy (biological process, GO:0039520)
- Q66575: involved in, ISS

symbiont-mediated suppression of host mRNA export from nucleus (biological process, GO:0039522)
- Q66575: involved in, ISS

symbiont-mediated suppression of host translation initiation (biological process, GO:0039606)
- Q66575: involved in, ISS

host cell cytoplasm (cellular component, GO:0030430)
- Q66575: located in, ISS

host cell nucleus (cellular component, GO:0042025)
- Q66575: located in, ISS

ribonucleoside triphosphate phosphatase activity (molecular function, GO:0017111)
- Q66575: enables, ISS

Organism: Echovirus 12 (strain Travis)
